Organism: Homo sapiens
Source: Enrichr library GeDiPNet 2023
Set type: genes associated with a disease
Resource: http://gedipnet.bicnirrh.res.in/

Genes (19):
SLC26A2 FOXE1 GNAS DNA2 TNF AKT1 CCND1 PLAT FLNB KIF1B HABP2 PHEX MINPP1 SPG7 B3GALT6 CCL2 APC DDR2 TRPV4

Gene list: Spinal Cord Compression
